Organism: Mus musculus
Source: Gene Ontology annotations
Aspect: biological process
Further genes annotated only to more specific terms: 1503
Evidence codes: IBA biological aspect of ancestor; IDA direct assay; IEA electronic annotation; IGI genetic interaction; IMP mutant phenotype; IPI physical interaction; ISA sequence alignment; ISO sequence orthology; ISS sequence or structural similarity

Genes annotated directly (145):
- Mgat3 (mannoside acetylglucosaminyltransferase 3): involved in, ISS; ISO
- Bbs2 (Bardet-Biedl syndrome 2): acts upstream of or within, IMP PMID:15539463; IMP PMID:22228099
- Scyl3 (SCY1-like 3 (S. cerevisiae)): acts upstream of or within, IGI with Scyl1 (occurs in spinal cord ventral horn; has input Tardbp) PMID:29437892
- Lrit3 (leucine-rich repeat, immunoglobulin-like and transmembrane domains 3): acts upstream of or within, IMP PMID:25997951
- Amn (amnionless): acts upstream of or within, IMP PMID:15342463 | involved in, IBA
- Cd63 (CD63 antigen): acts upstream of or within, ISO PMID:15647390
- Scyl1 (SCY1-like 1 (S. cerevisiae)): acts upstream of or within, IGI with Scyl3 (occurs in spinal cord ventral horn; has input Tardbp) PMID:29437892; IMP (occurs in spinal cord ventral horn; has input Tardbp) PMID:29437892
- Pals1 (protein associated with LIN7 1, MAGUK family member): acts upstream of or within, IMP PMID:16885194 | involved in, IEA
- Id4 (inhibitor of DNA binding 4): acts upstream of or within, IMP PMID:16862533
- Plec (plectin): involved in, IMP (has input Prkag1) PMID:16608880
- Akap10 (A kinase anchor protein 10): acts upstream of or within, IDA PMID:11248059; ISS PMID:9326583 | involved in, IBA
- Hnf1a (HNF1 homeobox A): acts upstream of or within, IMP PMID:16880268
- Cntln (centlein, centrosomal protein): acts upstream of or within, IMP PMID:34389728
- Strc (stereocilin): acts upstream of or within, IMP PMID:31776257
- Wnk4 (WNK lysine deficient protein kinase 4): acts upstream of or within, IDA PMID:12515852; IDA PMID:12671053
- Myo6 (myosin VI): involved in, IMP PMID:24285636; IEA
- Slc9a2 (solute carrier family 9 (sodium/hydrogen exchanger), member 2): acts upstream of or within, IMP PMID:15800055
- Doc2b (double C2, beta): involved in, IMP PMID:19033398
- Clic5: acts upstream of or within, IMP PMID:17021174 | involved in, IMP PMID:24285636
- Cldn23 (claudin 23): acts upstream of or within, IMP (occurs in tight junction; has input Cldn4; has input Cldn3) PMID:37798277
- Ulk1 (unc-51 like kinase 1): acts upstream of or within, IGI with Ulk2 PMID:29099309 | involved in, ISS; ISO
- Grip1 (glutamate receptor interacting protein 1): acts upstream of or within, IMP PMID:14730302
- Cdc42 (cell division cycle 42): acts upstream of or within, IMP PMID:16621792
- CK137956 (cDNA sequence CK137956): acts upstream of or within, IMP (occurs in chromatoid body) PMID:37069605
- Spg11 (SPG11, spatacsin vesicle trafficking associated): acts upstream of or within, IMP PMID:37871017
- Trpm1 (transient receptor potential cation channel, subfamily M, member 1): acts upstream of or within, IMP PMID:31891182
- Als2cl (ALS2 C-terminal like): acts upstream of or within, IDA PMID:17239822
- Rack1 (receptor for activated C kinase 1): acts upstream of or within, ISO PMID:11099474
- Wdr72 (WD repeat domain 72): acts upstream of or within, IMP PMID:35181734
- Akap4 (A kinase anchor protein 4): acts upstream of or within, IMP PMID:8088444 | involved in, IBA
- Cfap70 (cilia and flagella associated protein 70): acts upstream of or within, IMP PMID:37352829
- Lats2 (large tumor suppressor 2): acts upstream of or within, IDA PMID:19289085; IGI with Lats1 PMID:19289085 | involved in, IEA
- Bbs10 (Bardet-Biedl syndrome 10): acts upstream of or within, IMP PMID:31302159
- Nphp1 (nephronophthisis 1 (juvenile) homolog (human)): involved in, IGI with UniProtKB:Q8K3E5 (has input Rho) PMID:20081859; IBA
- Csnk1e (casein kinase 1, epsilon): acts upstream of or within, IDA PMID:14966280
- Cep290 (centrosomal protein 290): acts upstream of or within, IMP PMID:31302159
- Diaph2 (diaphanous related formin 2): acts upstream of or within, IGI with Diaph1 PMID:23890216
- Ap4m1 (adaptor-related protein complex AP-4, mu 1): involved in, IMP PMID:18341993; IEA
- Dmd (dystrophin, muscular dystrophy): involved in, IMP (occurs in sarcolemma; occurs in skeletal muscle tissue; has input Nos1) PMID:7545544; IEA; ISO
- Xirp1 (xin actin-binding repeat containing 1): involved in, IMP PMID:23296090
- Ahi1 (Abelson helper integration site 1): involved in, IGI with Nphp1 (has input Rho) PMID:20081859
- Stk11ip (serine/threonine kinase 11 interacting protein): involved in, IBA; IEA; ISO
- Otogl (otogelin-like): acts upstream of or within, IMP PMID:31776257
- Cuta (cutA divalent cation tolerance homolog): involved in, ISO; IEA
- Gngt1 (guanine nucleotide binding protein (G protein), gamma transducing activity polypeptide 1): acts upstream of or within, IMP PMID:18367617
- Mapk8ip3 (mitogen-activated protein kinase 8 interacting protein 3): acts upstream of or within, IMP PMID:15572149
- Cntnap2 (contactin associated protein-like 2): involved in, IMP PMID:22752552
- Otog (otogelin): acts upstream of or within, IMP PMID:31776257
- Akap3 (A kinase anchor protein 3): acts upstream of or within, IMP PMID:10319321 | involved in, IBA
- Mecp2 (methyl CpG binding protein 2): acts upstream of or within, IMP PMID:17296936
- Pakap (paralemmin A kinase anchor protein): acts upstream of or within, IPI with PR:P12367 PMID:9497389
- Nbea (neurobeachin): acts upstream of or within, IDA PMID:11102458
- Optn (optineurin): acts upstream of or within, IMP PMID:15607428
- Bcl6 (B cell leukemia/lymphoma 6): acts upstream of or within, IMP PMID:15860730
- Pmfbp1 (polyamine modulated factor 1 binding protein 1): acts upstream of or within, IMP PMID:34389728
- Grid2 (glutamate receptor, ionotropic, delta 2): involved in, IDA (has input Shank2; has input Shank1) PMID:15207857
- Ulk2 (unc-51 like kinase 2): acts upstream of or within, IGI with Ulk1 PMID:29099309
- Ank2 (ankyrin 2, brain): acts upstream of or within, IMP PMID:15262991; IMP PMID:17416611 | involved in, IMP (occurs in cardiac muscle cell) PMID:17242276; ISO
- Large1 (LARGE xylosyl- and glucuronyltransferase 1): acts upstream of or within, IMP PMID:17803675
- Drd2 (dopamine receptor D2): acts upstream of or within, IMP PMID:10828532
- Ajuba (ajuba LIM protein): acts upstream of or within, IMP PMID:15870270
- Sin3a (SIN3 transcription regulator family member A): acts upstream of or within, IMP PMID:15998811
- Scrib (scribbled planar cell polarity): acts upstream of or within, IMP PMID:16687519
- Myo7a (myosin VIIA): involved in, IDA PMID:27525485
- Nherf1 (NHERF family PDZ scaffold protein 1): acts upstream of or within, IMP PMID:12952857
- Cadm3 (cell adhesion molecule 3): acts upstream of or within, IMP PMID:15893517
- Als2 (alsin Rho guanine nucleotide exchange factor): acts upstream of or within, IMP PMID:17093100
- Ctnna1 (catenin alpha 1): acts upstream of or within, IMP PMID:22411810
- Dvl2 (dishevelled segment polarity protein 2): acts upstream of or within, IDA PMID:17606995
- Scml2 (Scm polycomb group protein like 2): acts upstream of or within, IMP (has input Usp7) PMID:25634095; IMP (has target end location XY body) PMID:25634095
- Bbs4 (Bardet-Biedl syndrome 4): acts upstream of or within, IMP PMID:22228099
- Nrcam (neuronal cell adhesion molecule): acts upstream of or within, IDA PMID:16882004 | involved in, IEA
- Pacrg (PARK2 co-regulated): acts upstream of or within, IMP (occurs in spermatid; has input Meig1; has target end location manchette) PMID:25715396
- Tsc2 (TSC complex subunit 2): acts upstream of or within, IDA PMID:11741832
- Elmod3 (ELMO/CED-12 domain containing 3): acts upstream of or within, IMP PMID:34818063
- Treml4 (triggering receptor expressed on myeloid cells-like 4): involved in, IMP (has input Tlr7) PMID:25848864
- Mosmo (modulator of smoothened): acts upstream of or within, IMP PMID:34486668
- Lats1 (large tumor suppressor): acts upstream of or within, IGI with Lats2 PMID:19289085 | involved in, IEA
- Tmed2 (transmembrane p24 trafficking protein 2): acts upstream of or within, IMP (occurs in allantois; has input Fn1) PMID:30236446; IMP (occurs in allantois; has input Vcam1) PMID:30236446
- Wnt3a (WNT family member 3A): acts upstream of or within, IDA PMID:17606995
- Spata33 (spermatogenesis associated 33): acts upstream of or within, IMP (has input calcineurin complex; has input Ppp3cc; has input Ppp3r2; has target end location sperm mitochondrial sheath) PMID:34446558
- Cwh43 (cell wall biogenesis 43 C-terminal homolog): acts upstream of or within, IMP PMID:33459505
- Plod3 (procollagen-lysine, 2-oxoglutarate 5-dioxygenase 3): acts upstream of or within, IMP PMID:16467571
- Macf1 (microtubule-actin crosslinking factor 1): acts upstream of or within, ISO
- Palm (paralemmin): acts upstream of or within, IDA PMID:16386234
- Mlh3 (mutL homolog 3): acts upstream of or within, IMP PMID:16260499
- Cav3 (caveolin 3): acts upstream of or within, IMP PMID:11259414; IMP PMID:12138167; IMP PMID:14600260; IGI with Dlg1 PMID:15277200; 1 more
- Ift88 (intraflagellar transport 88): acts upstream of or within, IMP PMID:22228099
- Drc4 (dynein regulatory complex subunit 4): acts upstream of or within, IDA PMID:18396146
- Epsti1 (epithelial stromal interaction 1): acts upstream of or within, IMP PMID:29217193
- Ran (RAN, member RAS oncogene family): acts upstream of or within, IMP PMID:21874009
- Fkrp (fukutin related protein): acts upstream of or within, IMP PMID:21900571
- Katna1 (katanin p60 (ATPase-containing) subunit A1): acts upstream of or within, IPI with Lipe PMID:10445032
- Disc1 (disrupted in schizophrenia 1): acts upstream of or within, IDA (has input Ccdc141) PMID:20956536
- Mamdc4 (MAM domain containing 4): acts upstream of or within, IMP PMID:29322087
- Nedd8 (neural precursor cell expressed, developmentally down-regulated gene 8): acts upstream of or within, IDA PMID:12215427
- Frmd6 (FERM domain containing 6): acts upstream of or within, IMP PMID:21685893
- Sgo2a (shugoshin 2A): acts upstream of or within, IMP PMID:18084284
- Prrt1 (proline-rich transmembrane protein 1): acts upstream of or within, IMP (occurs in dendrite; occurs in perisynaptic space; has input Gria1; has input Gria2) PMID:29490264
- Bbs1 (Bardet-Biedl syndrome 1): acts upstream of or within, IMP PMID:22228099; IMP PMID:31302159 | involved in, IEA
- Ist1 (IST1 factor associated with ESCRT-III): involved in, IBA; IEA; ISO
- Padi6 (peptidyl arginine deiminase, type VI): acts upstream of or within, IMP PMID:18599511
- Immp2l (IMP2 inner mitochondrial membrane peptidase-like (S. cerevisiae)): acts upstream of or within, ISA PMID:11254443
- Amot (angiomotin): acts upstream of or within, IMP PMID:18824598; ISO
- Ap1ar (adaptor-related protein complex 1 associated regulatory protein): acts upstream of or within, IMP PMID:22689987
- Npm1 (nucleophosmin 1): acts upstream of or within, IMP PMID:16199867 | involved in, IEA; ISO
- Gnat2 (G protein subunit alpha transducin 2): acts upstream of or within, IMP PMID:23580486
- Nlrp5 (NLR family, pyrin domain containing 5): acts upstream of or within, IMP PMID:20830304
- Sptbn4 (spectrin beta, non-erythrocytic 4): acts upstream of or within, IMP PMID:20877009 | involved in, IMP (occurs in node of Ranvier; has input Sptbn2) PMID:16687515
- Cav1 (caveolin 1, caveolae protein): acts upstream of or within, IMP PMID:17416589
- Zdhhc18 (zinc finger, DHHC domain containing 18): acts upstream of or within, IDA PMID:15603741
- Ctnnb1 (catenin beta 1): acts upstream of or within, IMP PMID:16621792
- Fbn1 (fibrillin 1): involved in, IMP (occurs in hypodermis; has input Fbln5; has input Fbln2; has input Fbn1) PMID:15610515
- Icmt (isoprenylcysteine carboxyl methyltransferase): acts upstream of or within, IMP PMID:10747846
- Lrba (LPS-responsive beige-like anchor): acts upstream of or within, ISA PMID:11254716
- Akap11 (A kinase anchor protein 11): acts upstream of or within, IMP (has input Aqp2) PMID:27402760 | involved in, IBA
- Cacng3 (calcium channel, voltage-dependent, gamma subunit 3): involved in, IMP PMID:18341993
- Ggn (gametogenetin): acts upstream of or within, IDA PMID:14982849
- Akap7 (A kinase anchor protein 7): acts upstream of or within, ISO PMID:9545239
- Abl2 (ABL proto-oncogene 2, non-receptor tyrosine kinase): acts upstream of or within, IMP PMID:23365224
- Cplane2 (ciliogenesis and planar polarity effector 2): involved in, ISS
- Cdan1 (codanin 1): acts upstream of or within, ISO
- Filip1l (filamin A interacting protein 1-like): acts upstream of or within, IMP PMID:26655467
- Lamtor1 (late endosomal/lysosomal adaptor, MAPK and MTOR activator 1): involved in, IMP PMID:19177150; IEA; ISO
- Impg2 (interphotoreceptor matrix proteoglycan 2): acts upstream of or within, IMP (has input Impg1; has target end location interphotoreceptor matrix) PMID:32265257
- Tmigd1 (transmembrane and immunoglobulin domain containing 1): acts upstream of or within, IMP (occurs in brush border; has input Actb; has input Vil1; has input Prkci) PMID:33129760
- Wnt5a (WNT family member 5A): acts upstream of or within, IMP PMID:17433286 | involved in, IEA; ISO
- Lrrk2 (leucine-rich repeat kinase 2): involved in, IMP (has input Prkaca; occurs in dendrite; has input Prkar2b; occurs in dendrite) PMID:24464040
- Diaph1 (diaphanous related formin 1): acts upstream of or within, IGI with Diaph2 PMID:23890216
- Kcne2 (potassium voltage-gated channel, Isk-related subfamily, gene 2): acts upstream of or within, IMP PMID:18603586
- Vps54 (VPS54 GARP complex subunit): involved in, IMP PMID:19013502
- Hspg2 (perlecan (heparan sulfate proteoglycan 2)): acts upstream of or within, IMP PMID:11802174
- Dhcr24 (24-dehydrocholesterol reductase): acts upstream of or within, IMP PMID:16407971; IMP PMID:16513830
- Kifap3 (kinesin-associated protein 3): acts upstream of or within, IMP PMID:15834408
- Bbs7 (Bardet-Biedl syndrome 7): acts upstream of or within, IMP PMID:22228099 | involved in, IBA
- Elmod1 (ELMO/CED-12 domain containing 1): acts upstream of or within, IMP PMID:34818063
- Ndp (Norrie disease (pseudoglioma) (human)): acts upstream of or within, IMP PMID:23217714
- Cmtm4 (CKLF-like MARVEL transmembrane domain containing 4): acts upstream of or within, IMP (has input Il17rc) PMID:36271145
- Lrp4 (low density lipoprotein receptor-related protein 4): acts upstream of or within, IMP PMID:17119023
- Tespa1 (thymocyte expressed, positive selection associated 1): involved in, IDA (has input UniProtKB:P19174) PMID:28598420; IMP (has input UniProtKB:P19174) PMID:28598420
- Dtnbp1 (dystrobrevin binding protein 1): involved in, IMP (occurs in dentate gyrus) PMID:22423091
- Meig1 (meiosis expressed gene 1): acts upstream of or within, IMP (occurs in spermatid; has input Spag16; has target end location manchette) PMID:25715396
- Dlg1 (discs large MAGUK scaffold protein 1): acts upstream of or within, IGI with Cav3 PMID:15277200; IMP PMID:17301176
- Armcx3 (armadillo repeat containing, X-linked 3): acts upstream of or within, IDA PMID:19304657
- Spag6l (sperm associated antigen 6-like): acts upstream of or within, IMP PMID:25748314; IMP (has input Spag16; has target end location manchette) PMID:31146259

Genes annotated directly: involved in, IEA (14):
Rab13 Ccdc120 C2cd5 Cep128 Pikfyve Arfip2 Cracr2a Cpe Ap4b1 Mpp4 Nfasc Ccdc68 Arfip1 Kif3a

Genes annotated directly: involved in, ISS; IEA; ISO (13):
Akain1, Bin3, Ddx42, Foxj1, Gga1, Lamtor2, Lamtor3, Phyhip, Prpf19, Rap2a, Rraga, Rragb, Sptssa

Genes annotated directly: involved in, IEA; ISO (16):
Cby1, Cep250, Crocc, Duoxa1, Duoxa2, Ercc3, Esam, Gja1, Hap1, Itsn1, Nipbl, Nr0b1, Prr12, Rab35, Tns4, Trp53

Genes annotated directly: involved in, IBA (27):
- Cask (calcium/calmodulin dependent serine protein kinase)
- Exoc8 (exocyst complex component 8)
- Heatr5a (HEAT repeat containing 5A)
- Heatr5b (HEAT repeat containing 5B)
- Odr4
- Pard3 (par-3 family cell polarity regulator)
- Pard3b (par-3 family cell polarity regulator beta)
- Septin1 (septin 1)
- Septin10 (septin 10)
- Septin11 (septin 11)
- Septin12 (septin 12)
- Septin14 (septin 14)
- Septin2 (septin 2)
- Septin3 (septin 3)
- Septin4 (septin 4)
- Septin5 (septin 5)
- Septin6 (septin 6)
- Septin7 (septin 7)
- Septin8 (septin 8)
- Septin9 (septin 9)
- Sfn (stratifin)
- Ywhab (tyrosine 3-monooxygenase/tryptophan 5-monooxygenase activation protein, beta polypeptide)
- Ywhae (tyrosine 3-monooxygenase/tryptophan 5-monooxygenase activation protein, epsilon polypeptide)
- Ywhag (tyrosine 3-monooxygenase/tryptophan 5-monooxygenase activation protein, gamma polypeptide)
- Ywhah (tyrosine 3-monooxygenase/tryptophan 5-monooxygenase activation protein, eta polypeptide)
- Ywhaq (tyrosine 3-monooxygenase/tryptophan 5-monooxygenase activation protein theta)
- Ywhaz (tyrosine 3-monooxygenase/tryptophan 5-monooxygenase activation protein, zeta polypeptide)

Genes annotated directly: involved in, ISO (4):
- Axin2 (axin 2)
- Gm6993 (predicted gene 6993)
- Kcna1 (potassium voltage-gated channel, shaker-related subfamily, member 1)
- Lmna (lamin A)

Shown not to apply (2):
- Apoa1 (apolipoprotein A-I): acts upstream of or within, IMP PMID:9325076
- Apoe (apolipoprotein E)

GO term: intracellular protein localization
Any process in which a protein is transported to, or maintained in, a specific location.
Identifier: GO:0008104
Synonyms: cellular protein localisation; cellular protein localization; protein localisation
Parent terms: is a macromolecule localization
Child terms with annotated genes: intracellular protein transport (533); protein transport (817); protein import into peroxisome matrix, docking (5); protein localization to organelle (762); protein localization to cell surface (35); protein localization to phagophore assembly site (17); protein localization to myelin sheath abaxonal region (1); regulation of translation by machinery localization (1); asymmetric protein localization involved in cell fate determination (1); basal protein localization (1); apical protein localization (15); maintenance of protein location (67); protein insertion into membrane (56); protein localization involved in acrosome reaction (1); positive regulation of transcription by transcription factor localization (1); protein localization to somatodendritic compartment (1); protein localization to membrane (381); protein localization to cell division site (3); protein localization involved in establishment of planar polarity (1); protein localization to axon (12); protein localization to cell junction (120); protein localization to cell leading edge (3); protein localization to cytosolic proteasome complex (1); protein localization to perinuclear region of cytoplasm (10); protein localization to cell periphery (282)
